Lesch-Nyhan Syndrome (LNS)
Rattus norvegicus, SMPDB, Enrichment Map gene sets

Identifier: SMP0000364
Note: members projected from human orthologs

Genes (34):
- Dguok (deoxyguanosine kinase)
- Adcy2 (adenylate cyclase 2)
- Pfas (phosphoribosylformylglycinamidine synthase)
- Impdh1 (inosine monophosphate dehydrogenase 1)
- Xdh (xanthine dehydrogenase)
- Gucy1b1 (guanylate cyclase 1 soluble subunit beta 1)
- Entpd5 (ectonucleoside triphosphate diphosphohydrolase 5)
- Gucy1a2 (guanylate cyclase 1 soluble subunit alpha 2)
- Nudt5 (nudix hydrolase 5)
- Adsl (adenylosuccinate lyase)
- Rrm2 (ribonucleotide reductase regulatory subunit M2)
- Entpd8 (ectonucleoside triphosphate diphosphohydrolase 8)
- Gart (phosphoribosylglycinamide formyltransferase, phosphoribosylglycinamide synthetase, phosphoribosylaminoimidazole synthetase)
- Gda (guanine deaminase)
- Ppat (phosphoribosyl pyrophosphate amidotransferase)
- Pnp (purine nucleoside phosphorylase)
- Ampd1 (adenosine monophosphate deaminase 1)
- Adss2 (adenylosuccinate synthase 2)
- Hprt1 (hypoxanthine phosphoribosyltransferase 1)
- Itpa (inosine triphosphatase)
- Guk1 (guanylate kinase 1)
- Paics (phosphoribosylaminoimidazole carboxylase and phosphoribosylaminoimidazolesuccinocarboxamide synthase)
- Nme6 (NME/NM23 nucleoside diphosphate kinase 6)
- Atic (5-aminoimidazole-4-carboxamide ribonucleotide formyltransferase/IMP cyclohydrolase)
- Gmpr (guanosine monophosphate reductase)
- Atad1 (ATPase family, AAA domain containing 1)
- Nudt2 (nudix hydrolase 2)
- Prps1l1 (phosphoribosyl pyrophosphate synthetase 1-like 1)
- Txn1 (thioredoxin 1)
- Ada (adenosine deaminase)
- Pde4d (phosphodiesterase 4D)
- Pde10a (phosphodiesterase 10A)
- Gmps (guanosine monophosphate synthase)
- Aprt (adenine phosphoribosyl transferase)
